DNA alkylation repair
Dictyostelium discoideum, Gene Ontology annotations

The repair of alkylation damage in DNA, e.g. the removal of a non-physiological alkyl group from a nucleobase. This is usually mediated by DNA alkyltransferases.

Identifier: GO:0006307
Parent terms: is a DNA repair
Aspect: biological process
Evidence codes: ISS sequence or structural similarity

Genes annotated directly (1):
- mgmt (6-O-methylguanine-DNA methyltransferase): acts upstream of or within, ISS
